Organism: Xenopus laevis
Source: Gene Ontology annotations
Aspect: biological process
Evidence codes: ISS sequence or structural similarity

Genes annotated directly (2):
- fmr1.L (fragile X messenger ribonucleoprotein 1 L homeolog): acts upstream of or within, ISS
- fmr1.S (fragile X messenger ribonucleoprotein 1 S homeolog): acts upstream of or within, ISS

Further genes annotated to more specific terms (10):
- app.L (amyloid beta precursor protein L homeolog)
- grm2.S
- grm3.L
- grm3.S
- grm5.S
- homer1.L (homer scaffold protein 1 L homeolog)
- homer1.S (homer scaffold protein 1 S homeolog)
- homer2.L (homer scaffold protein 2 L homeolog)
- homer2.S (homer scaffold protein 2 S homeolog)
- homer3.L (homer scaffold protein 3 L homeolog)

GO term: glutamate receptor signaling pathway
The series of molecular signals initiated by the binding of glutamate to its receptor on the surface of a target cell, and ending with the regulation of a downstream cellular process, e.g. transcription.
Identifier: GO:0007215
Synonyms: glutamate signaling pathway; glutamate signalling pathway
Parent terms: is a cell surface receptor signaling pathway
Child terms with annotated genes: G protein-coupled glutamate receptor signaling pathway (9); ionotropic glutamate receptor signaling pathway (1)
